# alpha-helical insertion pathway of mitochondrial protein import

Organism: Rattus norvegicus
Source: Rat Genome Database Pathway Ontology annotations
Evidence codes: ISO sequence orthology

The mitochondrial protein import thereby alpha-helical proteins of the outer mitochondrial membrane are sorted and assembled.

Genes annotated directly (1):
- Tomm70 (translocase of outer mitochondrial membrane 70): ISO PMID:25633533

Identifier: PW:0002141
Parent terms: is a mitochondrial protein import pathway
